# bilateral polymicrogyria

Organism: Homo sapiens
Source: GenCC gene-disease validity submissions

Genes (1):
- ADGRG1 (adhesion G protein-coupled receptor G1): definitive (autosomal recessive, Natera)

Identifier: MONDO:0017091
